# Panic Disorder

Organism: Homo sapiens
Source: Harmonizome dataset HuGE Navigator Gene-Phenotype Associations
Set type: phenotype
Association: gene-phenotype associations by automated GWAS curation
Measurement: genetic association by text-mining

An anxiety disorder that is characterized by unexpected and repeated episodes of intense fear accompanied by physical symptoms that may include chest pain, heart palpitations, shortness of breath, dizziness, or abdominal distress. (Human Disease Ontology, DOID_594)

Genes (78):
- ACE (angiotensin I converting enzyme)
- ADORA2A (adenosine A2a receptor)
- AGT (angiotensinogen)
- AGTR1 (angiotensin II receptor type 1)
- ANO2 (anoctamin 2)
- APOE (apolipoprotein E)
- AR (androgen receptor)
- AVP (arginine vasopressin)
- AVPR1A (arginine vasopressin receptor 1A)
- AVPR1B (arginine vasopressin receptor 1B)
- BDKRB2 (bradykinin receptor B2)
- BDNF (brain derived neurotrophic factor)
- CALCOCO1 (calcium binding and coiled-coil domain 1)
- CAMKK2 (calcium/calmodulin dependent protein kinase kinase 2)
- CCK (cholecystokinin)
- CCKAR (cholecystokinin A receptor)
- CCKBR (cholecystokinin B receptor)
- CLU (clusterin)
- COMT (catechol-O-methyltransferase)
- CREB1 (cAMP responsive element binding protein 1)
- CREM (cAMP responsive element modulator)
- CRH (corticotropin releasing hormone)
- CRHR1 (corticotropin releasing hormone receptor 1)
- CRHR2 (corticotropin releasing hormone receptor 2)
- DBI (diazepam binding inhibitor, acyl-CoA binding protein)
- DISC1 (DISC1 scaffold protein)
- DRD1 (dopamine receptor D1)
- DRD2 (dopamine receptor D2)
- DRD3 (dopamine receptor D3)
- DRD5 (dopamine receptor D5)
- FAAH (fatty acid amide hydrolase)
- GABRB1 (gamma-aminobutyric acid type A receptor subunit beta1)
- GAD1 (glutamate decarboxylase 1)
- GAL (galanin and GMAP prepropeptide)
- GHRL (ghrelin and obestatin prepropeptide)
- GHSR (growth hormone secretagogue receptor)
- GLO1 (glyoxalase I)
- GRP (gastrin releasing peptide)
- GRPR (gastrin releasing peptide receptor)
- HCRTR1 (hypocretin receptor 1)
- HCRTR2 (hypocretin receptor 2)
- HTR1A (5-hydroxytryptamine receptor 1A)
- HTR1B (5-hydroxytryptamine receptor 1B)
- HTR2A (5-hydroxytryptamine receptor 2A)
- HTR2C (5-hydroxytryptamine receptor 2C)
- IKBKE (inhibitor of nuclear factor kappa B kinase subunit epsilon)
- IL10 (interleukin 10)
- IL19 (interleukin 19)
- LDHA (lactate dehydrogenase A)
- LDHB (lactate dehydrogenase B)
- LSAMP (limbic system associated membrane protein)
- MALAT1 (metastasis associated lung adenocarcinoma transcript 1)
- MAOA (monoamine oxidase A)
- NPSR1 (neuropeptide S receptor 1)
- NPY (neuropeptide Y)
- NPY1R (neuropeptide Y receptor Y1)
- NPY2R (neuropeptide Y receptor Y2)
- NPY5R (neuropeptide Y receptor Y5)
- NTRK3 (neurotrophic receptor tyrosine kinase 3)
- P2RX4 (purinergic receptor P2X 4)
- P2RX7 (purinergic receptor P2X 7)
- PDE4B (phosphodiesterase 4B)
- PER2 (period circadian regulator 2)
- PGR (progesterone receptor)
- PKP1 (plakophilin 1)
- PLEKHG1 (pleckstrin homology and RhoGEF domain containing G1)
- RGS2 (regulator of G protein signaling 2)
- RGS7 (regulator of G protein signaling 7)
- SDK2 (sidekick cell adhesion molecule 2)
- SLC6A2 (solute carrier family 6 member 2)
- SLC6A4 (solute carrier family 6 member 4)
- TACR1 (tachykinin receptor 1)
- TMEM132D (transmembrane protein 132D)
- TMEM132E (transmembrane protein 132E)
- TMEM98 (transmembrane protein 98)
- TPH1 (tryptophan hydroxylase 1)
- TPH2 (tryptophan hydroxylase 2)
- TSPO (translocator protein)
